Relations of Homo sapiens PPP2R3C in MSigDB transcription factor motif sets, through Pathway Commons

PPP2R3C has its expression controlled by ATP12A; ELK1; LEF1; PAX4; POU2F1; SP1; ZNF384.